Organism: Homo sapiens
Source: Probes & Drugs

Targets (4):
- JAK1 (Janus kinase 1): inhibitor; covalent; biochemical pActivity 5.48
- JAK2 (Janus kinase 2): inhibitor; covalent; biochemical pActivity 5.18
- JAK3 (Janus kinase 3): inhibitor; covalent; biochemical pActivity 7.31; cellular pActivity 6.34
- TYK2 (tyrosine kinase 2): inhibitor; covalent; biochemical pActivity 5.0

Compound: JAK3 inhibitor 34
